Gene set: PMC3226194__F7
Species: Homo sapiens
Database: Harmonizome dataset PFOCR Pathway Figure Associations 2024
Description: An integrated pathway model involving FOXA1 in breast cancer (Pathway Figure Optical Character Recognition, )
Study: PMC3226194
Link: https://pfocr.wikipathways.org/figures/PMC3226194__F7.html
Set type: pathway
Association: protein-pathway associations extracted from figures in published literature
Measurement: association by literature curation

Genes (8):
ATM, BRCA1, BRCA2, CYP2C18, EPHX2, FOXA1, NSDHL, RAD51
